S-formylglutathione hydrolase activity
Homo sapiens, Gene Ontology annotations

Catalysis of the reaction: S-formylglutathione + H2O = formate + glutathione + H+.

Identifier: GO:0018738
Parent terms: is a thiolester hydrolase activity
Aspect: molecular function
Evidence codes: IBA biological aspect of ancestor; IEA electronic annotation

Genes annotated directly (1):
- ESD (esterase D): enables, IEA; IBA
